Organism: Mus musculus
Source: miEAA, miRTarBase mature

microRNAs (1):
mmu-miR-487b-3p

microRNA set: Il33
